GO term: sulfur compound metabolic process
Species: Dictyostelium discoideum
Database: Gene Ontology annotations
Description: The chemical reactions and pathways involving the nonmetallic element sulfur or compounds that contain sulfur, such as the amino acids methionine and cysteine or the tripeptide glutathione.
Identifier: GO:0006790
Synonyms: sulfur metabolism; sulphur metabolic process; sulphur metabolism
Parent terms: is a metabolic process
Child terms with annotated genes: sulfur amino acid metabolic process (17); sulfate assimilation (2); acyl-CoA metabolic process (24); glutathione metabolic process (21); coenzyme A metabolic process (8); thiocyanate metabolic process (1); thiamine-containing compound metabolic process (2); sulfur compound biosynthetic process (31); sulfur compound catabolic process (5); S-adenosylmethionine metabolic process (12)
Aspect: biological process
Evidence codes: IBA biological aspect of ancestor; IEA electronic annotation

Genes annotated directly (3):
- DDB_G0268652 (3',5'-bisphosphate nucleotidase): involved in, IEA
- DDB_G0278893 (hypothetical protein): involved in, IBA
- DDB_G0291029 (adenylylsulfate kinase): involved in, IEA

Further genes annotated to more specific terms (79):
accA acly acsA adi1 aslA-1 cysA cysB cysK DDB_G0267546 DDB_G0267824 DDB_G0267834 DDB_G0268036 DDB_G0268138 DDB_G0268718 DDB_G0272632 DDB_G0273027 DDB_G0273153 DDB_G0273923 DDB_G0274073 DDB_G0274081 DDB_G0274263 DDB_G0274871 DDB_G0275001 DDB_G0275181 DDB_G0276321
DDB_G0276337 DDB_G0278479 DDB_G0279137 DDB_G0279211 DDB_G0280135 DDB_G0280317 DDB_G0282611 DDB_G0282867 DDB_G0283309 DDB_G0283575 DDB_G0284915 DDB_G0285525 DDB_G0286341 DDB_G0286507 DDB_G0286727 DDB_G0286763 DDB_G0287555 DDB_G0287793 DDB_G0288465 DDB_G0288673 DDB_G0289081 DDB_G0289551 DDB_G0290089 DDB_G0290401 DDB_G0292030
DDB_G0292458 DDB_G0292666 DDB_G0293122 DDB_G0295781 gcdh gcsA gloA gloB2 gshB gsr hgsA hmgA hmgB mai metK mtr mvd mvk oplah pdhA pdhB pdhC pdhX poxA ppcdc
sahA scsA scsB scsC
